Premege, Blood
Mus musculus, singleCellBase

Papers: Murine HSCs contribute actively to native hematopoiesis but with reduced differentiation capacity upon aging
Tissue: Blood

Markers, PMID 30561324 (2):
Slamf1, Lin-c-kit
